Organism: Xenopus tropicalis
Source: Gene Ontology annotations
Aspect: molecular function
Evidence codes: IBA biological aspect of ancestor; IEA electronic annotation

Genes annotated directly (1):
- bicd1: enables, IEA; IBA

Genes annotated directly: enables, IEA (4):
baiap2, bicd2, bicd2l, LOC100485322

Genes annotated directly: enables, IBA (4):
- asb12.2 (ankyrin repeat and SOCS box containing 12)
- insc
- LOC100497775 (ankyrin-3)
- tnks2 (tankyrase, TRF1-interacting ankyrin-related ADP-ribose polymerase 2)

GO term: cytoskeletal adaptor activity
The binding activity of a protein that brings together a cytoskeletal protein (either a microtubule or actin filament, spindle pole body, or protein directly bound to them) and one or more other molecules, permitting them to function in a coordinated way.
Identifier: GO:0008093
Parent terms: is a protein-macromolecule adaptor activity
